Organism: Homo sapiens
Source: Harmonizome dataset HMDB Metabolites of Enzymes
Set type: metabolite
Association: protein-metabolite associations by manual literature curation
Measurement: association by literature curation

Genes (34):
CPT1B MOGAT2 CEL PNLIPRP2 LIPF LIPC PNPLA3 LPL DGAT1 APOE DGAT2 PNLIP CPT2 APOB APOC3 SLC27A1 APOA4 LIPE LIPA MGLL CETP CPT1A CES1 APOA1 APOA5
PLB1 P4HB MOGAT3 CD36 PNPLA4 PNLIPRP1 MOGAT1 LIPG MTTP

Set: TG(14:1(9Z)/22:1(13Z)/20:4(8Z,11Z,14Z,17Z))
Link: http://www.hmdb.ca/metabolites/HMDB48041
